# negative adaptation of signaling pathway

Organism: Gallus gallus
Source: Gene Ontology annotations
Aspect: biological process
Evidence codes: IEA electronic annotation

The negative regulation of a signal transduction pathway in response to a stimulus upon prolonged exposure to that stimulus.

Genes annotated directly (1):
- ENTREP1 (endosomal transmembrane epsin interactor 1): involved in, IEA

Further genes annotated to more specific terms (7):
GRK7, ARR3, SAG, LOC107051449, GRK2, A0A8V0ZHG0, GRK6

Identifier: GO:0022401
Synonyms: negative adaptation of signal transduction pathway; negative adaptation of signalling pathway
Parent terms: is a negative regulation of signal transduction; is a adaptation of signaling pathway
Child terms with annotated genes: desensitization of G protein-coupled receptor signaling pathway (7)
